Organism: Homo sapiens
Source: ChEA3 tissue library, ovary
Content: genes co-expressed with the factor in samples of this tissue

Co-expressed genes (300):
TUBE1, TMEM182, TBCK, RP11-58E21.1, CD300E, RP11-308D16.2, CIROZ, MAPK6P4, RP11-617J18.1, NKAP, ORC4, PACRGL, RP11-10O17.1, RPTN, PLD5, ZNF324B, TMEM138, PKD1L2, ZFAND4, GEMIN6, SULT1B1, MINAR2, RPSAP48, SAR1AP1, RPSAP36,
ACBD7, DIPK2B, RP3-525L6.2, TRIM22, RP11-1221G12.2, CECR2, SCGB3A2, RPL21P122, SMYD1, RP11-307A17.2, CCDC90B, AC009967.3, LRRN4CL, TNPO1P1, RP11-434C1.6, SLC71A3P, ZNF583, OR6J1, MYL6BP1, RP11-346C16.1, WI2-89927D4.1, RNF223, PPP4R3C, UBXN8, OPA3,
AC004953.1, PLA2G4B, MECOM, BNIP3P41, GJB7, LST1, AL358113.1, LRRC69, ADAMTS7P4, CEP19, ZNF563, TMEM161B, SHOX, SLC35D4, NAT8, MSX1, KRT18P15, ENOSF1, LLNLF-187D8.1, GOT2P2, TCF21, RP11-472I20.6, ZNF596, GPR52, KB-1980E6.2,
SLC60A2P1, AC016582.2, FLI1, LRRC36, CARD14, STMND1, CES3, EIF5AP4, AC010287.1, SLC16A2, KPNA5, SBK1, AC062016.3, GABRA3, DNAAF4, ERCC4, MARCKSL1P2, BCL7B, SETP6, GOT2P3, ADAM3A, SPMIP8, CFAP97D1, CPHL1P, NHP2P1,
PSG3, NMUR1, FAM184B, RP11-38O14.5, BIVM-ERCC5, TAS2R39, RBM22P13, CFL1P5, RP11-618I10.4, RPH3A, RPL18P10, ILDR2, RP11-545G3.2, GDPGP1, NADK2, FGGY, IFIT6P, APOC4, SLC26A8, OR2T11, FRG2LP, ZNF814, ZNF302, AC019178.2, SIGLEC30P,
RP11-404G16.2, RP11-790I12.6, HLFP1, TCEANC, TAAR3P, RPL32P35, RP5-1063M23.3, CAPN3, ARL6IP1P2, MAPK6P2, GALT, NPFFR1, UGT1A12P, IL3, REDIC1, RP11-618N24.1, RP11-35N6.6, ACOD1, CYP4F8, GRHL3, RAB6D, NIFKP4, RP11-571M6.15, RP11-345P4.6, VSIG1,
CEACAM19, ST13P2, GBP1P1, RP11-151H2.3, DRC3, TEX101, RREB1, CTD-2528L19.4, RP11-488C13.1, RP11-697H10.1, RP11-476C8.2, GLULP3, FAM90A11, AC018463.4, SLFN12L, PKNOX2, VEZF1P1, AC004386.4, TBC1D13, MT1B, AC006509.7, RPSAP21, TUBB8P6, TRGC1, CHMP3,
AC013429.5, TPT1P5, RP11-291L19.1, RP5-1000K24.2, MTND5P2, DISC1, FCN3, AC006014.7, RPL29P25, GRAMD4P8, SLC25A48, AC005477.1, MRPL57P8, RP11-680L20.1, CTC-359D24.3, LPAR5, SRARP, NCMAP, MOGAT3, G6PC2, TMCO5B, DMGDH, RPL7P35, GSC, FNIP2,
KCNJ2, FOXI2, RPL17P17, DSC2, MIXL1, ANKRD7, DCAF8L1, NOS1AP, CIAO2A, TLCD2, AKR1B1P2, METTL15P1, DNAJC30, DUSP7, NICN1, FOXL2NB, ZNF383, FAM20A, RP11-429A20.2, BOLL, GDF5-AS1, RP11-324H7.1, PSPN, CPN2, BICRA,
TMEM266, PNPO, MPHOSPH9, FYTTD1P1, ADRA1A, GPM6A, GPR37, LY6G5B, GLT1D1, HMGN1P14, AC006386.1, AC012005.1, DRD1, CTA-246H3.8, ADGRF1, FAM227B, FLJ42102, PCDHGB6, ADCY10P1, LRRFIP1P1, IFFO1, RP11-10A2.1, TMEM220, GS1-21A4.2, ZSCAN5A,
RP11-318A15.7, KRT18P9, GGTLC1, RAP2C, KDELR1, SRRM4, RP11-381O7.3, PNN, LPAR4, CTD-2623N2.3, LRRC63, FPR2, SCUBE1, TEX29, NOTO, USP17L18, TRIM61, APOBEC2, GATD1, MTND4P16, RPP14, AGMO, LGI1, SPINK9, COX20,
GRM8, RP11-325E5.4, TVP23C, CH17-53B9.2, C12orf60, CLN3, NPIPB4, CES4A, C3orf22, PHB1P7, ARHGAP15, KCNK6, HSCB, ATXN3, FCRL5, SETD6, CEP250, AC012066.1, OR2W5, GOT2, TTLL5, PHB1P2, CLVS1, UBE2D3P1, AC005822.1

Transcription factor: HOXB13 (homeobox B13)
